Disease: Tooth Agenesis, Familial
Species: Homo sapiens
Database: DisGeNET, all sources
UMLS: C3489529
Class: Congenital Abnormality

Score 0.3 or more (3):
MSX1 LTBP3 IRX5

Score 0.1 to 0.3 (5):
CACNA1S, NOL11, FOXP1, ARHGAP15, WNT10A

Score below 0.1, mostly text-mined (2):
PAX9, AXIN2
